Organism: Homo sapiens
Source: Harmonizome
Biomolecular interactions between metabolites and proteins, such as processing enzymes, curated from literature

Oxprenolol: ADRB1, ADRB2, CYP2D6, SLC22A2
Alprenolol: ADRB1, ADRB2, CYP2D6, HTR1A
Mephentermine: ADRA1A
Deferoxamine: XDH
CL(22:6(4Z,7Z,10Z,13Z,16Z,19Z)/18:2(9Z,12Z)/18:1(9Z)/18:1(11Z)): APOH, CRLS1, LCLAT1
N(6)-(1,2-dicarboxyethyl)AMP: ADSL, ADSS2, ADSS1
  The N(6)-(1,2-dicarboxyethyl) derivative of adenosine 5'-monophosphate. (Chemical Entities of Biological Interest Ontology, CHEBI_15919)
LysoPE(18:1(9Z)/0:0): ENPP2
Valrubicin: TOP2A
Naftifine: SQLE
Cysteamine: ADO, SST, VNN1, VNN2, VNN3P
Gallium nitrate: ATP6V1B2, BGLAP, IL1B, RRM2
Streptomycin: SLC22A6
  A amino cyclitol glycoside that consists of streptidine having a disaccharyl moiety attached at the 4-position. The parent of the streptomycin class (Chemical Entities of Biological Interest Ontology, CHEBI_17076)
Butorphanol: OPRD1, OPRK1, OPRM1
  Levorphanol in which a hydrogen at position 14 of the morphinan skeleton is substituted by hydroxy and one of the hydrogens of the N-methyl group is substituted by cyclopropyl. A semi-synthetic opioid agonist-antagonist analgesic, it is used as its (S,S)-tartaric acid salt for relief or moderate to severe pain. (Chemical Entities of Biological Interest Ontology, CHEBI_3242)
PG(18:3(9Z,12Z,15Z)/22:5(7Z,10Z,13Z,16Z,19Z)): LPGAT1
Leukotriene C4: ABCC1, GGT1, GGT5, GGT6, GGT7, LTC4S
  A leukotriene that contains cysteine in their structure. (Chemical Entities of Biological Interest Ontology, CHEBI_16978)
LysoPE(0:0/20:3(5Z,8Z,11Z)): ENPP2
PG(18:3(9Z,12Z,15Z)/20:4(5Z,8Z,11Z,14Z)): LPGAT1
CDP-DG(18:1(9Z)/22:3(10Z,13Z,16Z)): CDIPT, CDS1, CDS2, PGS1
(R)-3-Hydroxy-hexadecanoic acid: FASN, OXSM
11-cis-Retinol: AWAT1, AWAT2, DGAT1, LRAT, RDH5, RPE65
  A retinol that has formula C20H30O. (Chemical Entities of Biological Interest Ontology, CHEBI_16302)
Aspartame: SLC22A11, SLC22A6, TAS1R2, TAS1R3, TRPV1
Methylarsonite: AS3MT, GSTO1, GSTO2
  An arsenic oxoanion obtained deprotonation of both arsenite OH groups of methylarsonous acid. (Chemical Entities of Biological Interest Ontology, CHEBI_14597)
PG(18:3(9Z,12Z,15Z)/16:1(9Z)): LPGAT1
Fluticasone Propionate: CYP3A4, CYP3A5, CYP3A7, NR3C2, PGR, PLA2G4A
  A trifluorinated corticosteroid that consits of 6alpha,9-difluoro-11beta,17alpha-dihydroxy-17beta-{[(fluoromethyl)sulfanyl]carbonyl}-16-methyl-3-oxoandrosta-1,4-diene bearing a propionyl substituent at position 17; has anti-inflammatory, anti-asthmatic and anti-allergic activity. (Chemical Entities of Biological Interest Ontology, CHEBI_31441)
Ceftizoxime: SLC15A1
Nabumetone: CYP1A2, MPO, PTGS1, PTGS2
Chlormezanone: TSPO
cis,cis-3,6-Dodecadienoyl-CoA: ECI1, ECI2, EHHADH
Fenoldopam: ADRA2A, ADRA2B, ADRA2C, DRD1, DRD5
  A benzazepine that has formula C16H16ClNO3. (Chemical Entities of Biological Interest Ontology, CHEBI_5002)
Reboxetine: ABCB1, CYP2D6, CYP3A4, SLC6A2

Collection: HMDB Metabolites of Enzymes
